Organism: Gallus gallus
Source: Gene Ontology annotations
Aspect: biological process
Evidence codes: ISA sequence alignment; ISS sequence or structural similarity

Genes annotated directly (2):
- EPHA7 (EPH receptor A7): involved in, ISS
- TOLLIP (toll interacting protein): involved in, ISS; ISA PMID:12814703

Further genes annotated to more specific terms (39):
LIMK2 TGFBR2 DYRK2 ATVR1 LIMK1 PTK2 SYK GALK2 EPHB2 HIPK2 GNPTG DGKZ ROS1 GNPTAB STK10 DGKE RBKS DGKD NTRK1 TGFB2 SIK1 DGKQ NTRK2 CSNK1A1 PCK1
DGKI MOS JAK2 ULK3 POMK STK11 CSNK1E GALK1 AFAP1 FUK DGKA DGKG FYN EPHB1

GO term: phosphorylation
The process of introducing a phosphate group into a molecule, usually with the formation of a phosphoric ester, a phosphoric anhydride or a phosphoric amide.
Identifier: GO:0016310
Parent terms: is a phosphate-containing compound metabolic process
Child terms with annotated genes: protein phosphorylation (25); lipid phosphorylation (7); carbohydrate phosphorylation (7)
